Organism: Mus musculus
Source: Alliance of Genome Resources disease annotations
Evidence codes: IEA electronic annotation

Associated genes (1):
- Coq9 (coenzyme Q9): implicated via orthology, IEA based on COQ9 (Hsa)

Disease: primary coenzyme Q10 deficiency 5
A primary coenzyme Q10 deficiency that has material basis in an autosomal recessive mutation of the COQ9 gene on chromosome 16q21.
Identifier: DOID:0070242
Synonyms: COQ10D5; COQ9-RELATED CONDITION; COQ9-RELATED DISORDERS; encephalopathy-hypertrophic cardiomyopathy-renal tubular disease syndrome; ORDO:319678
Parent terms: is a coenzyme Q10 deficiency disease
